Organism: Homo sapiens
Source: Harmonizome dataset InterPro Predicted Protein Domain Annotations
Set type: protein domain
Association: protein-protein domain associations by sequence similarity to domain signatures
Measurement: association by computational motif search

Genes (15):
KCNJ1, KCNJ10, KCNJ11, KCNJ12, KCNJ13, KCNJ14, KCNJ15, KCNJ16, KCNJ2, KCNJ3, KCNJ4, KCNJ5, KCNJ6, KCNJ8, KCNJ9

Gene list: Potassium channel, inwardly rectifying, Kir
Link: https://www.ebi.ac.uk/interpro/entry/IPR016449
